Organism: Mus musculus (genes given as human orthologs)
Source: Harmonizome dataset Allen Brain Atlas Adult Mouse Brain Tissue Gene Expression Profiles
Set type: tissue
Association: gene-tissue associations by differential expression of gene across tissues
Measurement: gene expression by in situ hybridization

High expression (803):
UQCC6, NRL, ASB2, MIER3, NFATC2IP, APOA5, CHM, ANKRD61, ADSS2, TMEM202, ZIC3, LEMD3, SLC22A17, MISO1, MGRN1, LRRC52, EIF3H, ARHGEF10L, PAX4, TMOD3, TYW3, GLIPR2, SUPT16H, GHR, BICD1,
PHF6, BTRC, ATP13A2, CCDC90B, GABRR2, FOXI2, KLB, NXF1, MFAP5, HPRT1, TMEM61, ZNF704, SLC30A7, TMEM192, IGSF23, COL8A1, BIVM, CUL4B, LASP1, LRRC58, INTS11, RAB28, LY6G6C, FOXO4, WFIKKN1,
TCIRG1, USP29, RNF215, MRPL22, RS1, TARM1, MICAL2, SDR16C5, HMOX1, CHCHD1, PSMF1, CCDC43, WDR70, MARS1, FBXO7, AGR2, KLF1, XRN1, TAAR9, RRM2B, RABGAP1, VSIG1, DRAP1, VRTN, C12orf56,
OR7A17, FSAF1, LRRC47, DESI2, C9orf50, CSGALNACT2, LGALS4, MKKS, CHRNB1, UQCRFS1, RACK1, ATP6V0E2, OTX2, HAUS6, SAT2, HMX1, OLIG3, PLEKHS1, TSC1, NICN1, ZFTRAF1, PRORP, MARCHF10, PRKAR1A, MAP6D1,
INMT, EMC8, IPO8, HOXA5, JAK3, TAF15, DDX11, PARD6B, GPR87, PIDD1, MSGN1, NPFF, OR10Q1, TTC34, OR10C1, NUP98, ITPKB, ADAMTSL4, TXN, HMMR, PLEKHN1, MAP4K2, ARRB2, MUL1, DCDC1,
KBTBD3, BHMT2, SHE, GAN, CCDC154, GOT2, DCHS1, PPFIBP2, SPINT4, GAL3ST2, IPMK, DCUN1D5, PIGG, CDK10, TRIM66, LEPROT, CAPN7, BBS1, CFAP36, KAT5, XPNPEP2, TAFA5, DCAF11, RASGRF1, PAM,
TMEM69, SLC15A3, IFT22, TXLNA, DNAJC9, ZNF827, OXLD1, NPR3, ACOT4, ZBTB24, SST, MAP4K4, CHID1, CDH5, NT5M, MYBPC3, STK36, ACAT1, RUSF1, TMT1A, SLC23A3, RMDN3, PRPF3, NACC1, CHCHD4,
SRI, PLEKHM2, NOP10, NODAL, MKNK2, PNMA8B, F11R, ZEB1, ING1, SYNJ2BP, WDR73, CLPTM1, USP31, HYKK, CLEC1A, HYAL2, EVX1, PAX1, PIK3C3, AIFM2, RIT2, ELAVL1, NUS1, ZNF341, METTL15,
MFSD11, TM9SF2, KDM2A, NUDT18, KLHDC2, MID1, FECH, JAG2, FASTKD2, TAMM41, CLK2, RLIG1, ANGPTL6, IRAK4, OAS3, PACSIN3, C16orf86, RGN, BRSK1, PSEN1, ASAH1, TBATA, SMG7, PCSK4, ETV3,
OR51T1, HOXA2, LZTFL1, SCGN, UPF3A, TMX1, LIN52, IFT74, MET, WDR77, FDPS, GPBP1L1, ARHGAP29, PKD1L2, SLC35A5, OAT, SAXO1, LAMA1, CISD3, PIP5KL1, TNFSF8, MAST2, CST3, DEFB116, CYTH4,
LRRC34, BPIFA3, CACUL1, XPO6, KLHL9, ACACA, GEMIN5, LMOD3, IFT81, STAU2, MITF, SMIM23, SLC35B1, PLAC8, DMAC2, NRSN1, MAD2L1BP, PHOX2A, VGF, THEMIS, NIPSNAP1, CAPRIN2, DHX37, MPHOSPH8, TMEM225,
WDFY3, GSTM2, TGFB2, PRDX5, ABCA9, ALDH1A2, GNG10, RPSA, FANCA, PTCRA, DNAH6, TMEM139, LMNTD2, RPUSD4, POLDIP2, ACSL3, ZNF142, LIN7C, PLEKHG2, RASGRP3, TAS2R38, PDE3B, CNDP2, RMDN1, KMT2A,
USHBP1, PPP2R3C, RBPJL, FBXL19, HEXB, PRKDC, SMARCAL1, TMC7, FAM163A, LSP1, PRRC2C, RFXANK, TADA3, SLC24A4, PCDHGB1, DSC2, ATF4, MYPOP, VPS35L, RBM47, ERVFRD-1, UBE2L3, CACNA2D2, BICC1, SH2D1B,
MIS18BP1, TGFB1, GPR153, ID1, MAVS, GSTO2, TRABD, ZC3H7B, SYCE2, CA5A, NDUFS1, PPP1R26, ZNF251, EP300, PHGDH, MED30, C11orf97, NDUFA8, TADA2B, SRP68, ZNHIT6, RTL5, GATAD1, IFT20, ARFGEF3,
B4GALNT2, HEXA, USP33, ATG3, CEP164, NSDHL, FAM53C, EID1, PTDSS1, CDH1, UBFD1, SLC35G2, SQSTM1, NDRG2, TAGLN2, TBC1D4, URGCP, HDHD3, EPHB4, TTC33, SREBF1, CABP4, SFXN4, DNAAF9, PRSS38,
ATG14, COG5, SEMA6D, RBBP5, DGKQ, TSG101, MFSD12, DCUN1D4, PLIN2, FAM217A, SERAC1, MYF5, ST8SIA4, STX12, GKAP1, CTRL, HIGD1B, TMTC3, ESF1, MGAT4B, UCK1, PSPN, FAM174A, SUDS3, CEPT1,
F5, HELT, MSMO1, LMNB1, CST7, HAUS1, FYTTD1, NMU, CLINT1, TMEM140, SCAPER, DACT1, LOC100505767, ARHGAP44, ACBD4, A4GALT, NKPD1, FZD10, DPEP3, SPTSSA, A2M, BORCS8, KCP, GFRAL, NTRK3,
SUCLG1, FLNA, TIMM8B, ZNF846, MGAM, AZIN2, CCL11, SARAF, TIE1, PIGX, LHFPL2, DAO, ERO1A, SCG5, F13A1, AP1G1, TPCN2, PROX2, FRY, EBF3, FER, MRPS25, HMX3, KLHL18, PGPEP1L,
FAM227A, FHOD3, AKR1B1, PAFAH1B3, ZNF25, ELF3, CUL4A, IGFBP3, ZNF579, CA13, SIGLEC1, SLC6A13, PMPCA, ZNF106, GREB1L, LRP5, PPY, UAP1L1, LCN10, BMP2, NRSN2, PLCG1, TAF6, MFSD2B, CAMTA1,
ATAD5, MAD1L1, TBX3, CALU, ZNF616, FZR1, WNT16, NTRK1, FMN1, PSME3, GDF10, MREG, CELSR1, GPER1, ZBTB42, TMED5, ASB14, IGDCC4, UAP1, TMEM252, ALDH1A3, SIGLEC9, PSMD11, SMCO1, ANAPC5,
SCX, RNF213, PEX6, LHFPL3, FAN1, PHC3, TANGO6, ASB12, RABEP1, YWHAZ, SLC35D1, POU3F2, RGS17, RUVBL1, IFT27, LRRC8E, SELENON, CDC42BPB, HMGA1, NXT2, OSGIN2, TPD52L2, FXYD1, STAB2, PSMB7,
KLHDC10, SPIN1, NPFFR2, STRN3, OR1S1, MAP2K7, TNNT2, DDRGK1, TTC27, LYRM4, MRPS6, HSP90B1, BATF2, DSE, SALL3, CATSPER1, RAB7A, UBL4A, HMGB4, RRP15, OTC, CBY2, EIF3K, ZSCAN26, SLC67A2,
LRP1B, ELAPOR2, OR51F2, GATA1, GPATCH11, RPN2, AHCTF1, DHDDS, CELF4, TRIP6, CYP2S1, RNF6, TBC1D1, KRT32, YPEL4, KIF23, BPNT2, CLCN2, KLF6, ABCB11, C18orf32, TRAK2, CBFA2T2, TMEM37, HYLS1,
LY6G6D, ZNF585A, RPS26, GNAI3, PGCKA1, SRD5A1, CRISPLD2, KPLCE, OVCA2, EXOSC5, NKIRAS2, VCP, COL8A2, STIP1, FCGBP, RPF1, NFRKB, CSE1L, IFNK, RPN1, FXYD6, PARN, ANKS1A, LCN6, LRCH2,
PEX11B, RPS11, RHBDF1, SCN9A, C6orf118, TBPL2, TIMP4, FZD6, SSC4D, CDC42EP4, POGLUT1, SLC39A9, LETM2, GJB3, TUBB1, MTHFD2L, VWF, TGFBR3, FZD4, ORMDL1, HOXB5, LLGL1, RDH11, MYO7A, RNF168,
R3HDML, RBMS3, WIPI2, CREBL2, FAM107B, CRPPA, CPA4, PRG3, AMIGO1, NAP1L5, KRT76, LCP2, UQCR10, ZBTB4, PCDHA7, PKD1L3, CKAP2L, ART5, TAFAZZIN, ATP13A3, UBXN10, LIPT2, CLN8, DLST, FOXP4,
PATL2, STAR, OR51E1, PRKAA1, SLC7A1, GAB1, PMEL, LYZ, DRAXIN, HCN4, ICE2, GPR22, LOC100507656, HPCAL1, OXCT1, SLC1A6, ANKS3, PRPF38B, LRRC59, PHAX, FAM3B, IFTAP, DDX21, CTNNBIP1, RAB29,
MYOT, MFRP, LAMC3, GIGYF1, HOXB3, MOSPD3, RRN3, TMEM87B, ERICH3, CD200, LHX1, PIGT, DUSP28, RCN2, TLE6, ZNF583, NRP2, SCRN2, TYMP, ODR4, TMEM43, ESRRG, TRIM6-TRIM34, ACP1, NEK9,
FKRP, PHYH, SYF2, TNPO3, SLC39A6, S100A6, C19orf18, MKRN2OS, VPS37B, SESTD1, PRKRA, ARHGEF15, OR4K1, LAX1, CLDND1, ZSWIM2, SOSTDC1, CXCL14, RPRD1B, TAF7L, C20orf141, ME3, NAXE, CNGB3, H3C8,
ZFX, PIK3CB, NUDT17, MSH6, GANAB, UBAP2, CYS1, DBI, SPESP1, LOC100129924, PRPS1L1, UTRN, TSPO, C16orf90, CLTC, ALS2, PSMB2, SEH1L, STK17B, NDUFC1, ATP6V1F, COL4A5, SMO, CDC25B, UCHL1,
HOXC5, TTC38, PDE5A, PSMB6, TBX20, MSL1, GGT6, INTU, CPLANE1, TJP3, TOR1AIP1, CD80, KLHL42, VSIG10, SLC9B2, SLC4A4, KIT, CXCL2, TMCO5A, GCC1, TMEM201, ARL4C, MOCOS, DIPK2A, ANKRD60,
ABCC4, ARHGEF10, CCT8, SLIRP, ADH5, NID1, SERPINF1, SPOCK2, DEXI, WDR12, MICALL2, ABLIM1, SMAP2, NUDCD1, TTC16, SMYD3, RBL1, RGS10, ANKRD39, AQP1, POLR2M, MPEG1, AK3, RGSL1, SSB,
PATJ, HADHB, MTA3

Low expression (615):
NABP2, PUM1, REEP3, HSD17B4, MTERF4, DHFR, TENM4, TLCD4, DHRS11, SMC5, SNX11, TUBG2, NUP88, ESM1, CBX2, CCDC77, RSU1, PAN3, AVPI1, MELTF, CRTC2, RHEBL1, PRKCZ, ALAS1, SSU72,
SERPINA1, APPBP2, EIF3B, TRIB2, KCNK10, CYP3A5, RAB24, DYNC1LI1, CPLX4, ARHGEF2, HSD3B2, WAC, RPUSD1, VTI1B, PHF23, RAB17, RIOK2, NIPAL2, PROC, SLITRK5, SRPX2, COMT, HHIPL2, MRPL36, POC1A,
FNDC7, PDE6A, SCLY, LYRM2, ASPNAT, MED27, LPAR3, SYS1, KMT5C, HINT3, AUP1, NXT1, SAV1, EMC3, ZNF22, YIPF4, HBS1L, RPAP2, FBP2, QPCT, EDF1, PHF14, GTF3C5, KRAS, NDUFB9,
NUDC, TRIR, EIF3M, PLSCR1, PLA2G15, SKA2, UBE2M, USP21, RNF180, RSF1, PAFAH1B2, TMBIM6, BROX, LRRC40, RPL11, TCL1A, MPDU1, NUDT2, PICALM, HRAS, SNRNP70, CTSE, CENPM, RFC3, NXNL1,
DEGS2, EXOSC10, MED29, TAGAP, POLR2H, SPP2, AKAP10, PHF21B, RTP4, CAAP1, PRMT2IP, ZFYVE1, ZNF644, FERMT1, C17orf58, CNOT10, MEPCE, ELOVL3, CDCA3, DERL1, LOX, TSLIG3C, VASH1, PHB2, FAM20B,
GAMT, EMP3, SMG5, HSD17B13, STMN4, KRIT1, PUM3, CRY2, MRPS16, SLC25A12, ATP1B1, SMPD4, GTF2H1, CINP, BKGD, ATG10, LTV1, CD40, MISP, ECT2, TMEM144, CILK1, NOP16, BLK, F13B,
ENOX1, TARS1, STRIP1, MRPS17, LEFTY1, ERLEC1, PADI6, GPS2, SLFN5, FKBP3, NTMT1, SUGP2, B3GNT3, EXOSC7, BSND, PFDN2, GAST, GDPGP1, RNPC3, F2RL1, STIM1, MMADHC, AGPAT1, KMT5B, ZNF426,
WASHC3, GDF6, POLE3, LMBR1, RNF208, UBE2H, EPM2AIP1, SGCE, B4GALT6, VILL, SASS6, SSR3, AREG, EPN2, GLE1, ERBB2, MIOS, CZIB, PIK3R6, MRPL12, RNASEK, KRT13, CHMP7, ELP2, METAP2,
ARMC7, THAP1, MDFI, FAM110A, ABHD16A, LOXL3, XCR1, KANSL1, MAFB, MAP7, TBC1D10B, REXO2, SNRNP25, BTBD3, GIN1, ACO1, PNOC, XRN2, RTN1, TM9SF1, CCDC59, SPTLC1, MRPL1, MRPS2, PSMD10,
SART3, FGD2, KBTBD11, GTF2F2, CASP16P, IGSF3, DDX39B, C11orf24, XPO1, CCKBR, SLC30A4, NR4A1, TOR1B, CHCHD6, TTC8, EIF6, RNPEPL1, TSPYL1, CDC42EP1, COL22A1, SERPINA12, PROZ, TMC8, CCL21, RNF144B,
KAT2A, KCNE4, RNF122, ABRAXAS1, NNMT, SECISBP2L, NR3C1, ZBTB2, AAR2, LPAR4, CNNM4, AZGP1, MYOZ1, RAB27A, NUDT15, GYPC, ACSM2A, MCPH1, VMA22, VPS52, PDLIM5, PCGF5, HOXC12, ISCA1, FUBP1,
EAF2, CGRRF1, SDF2, UBE2I, RETSAT, MYH4, C10orf53, MORC1, ALG3, PANK1, FIS1, STAMBP, CD99L2, PNRC1, METTL8, FAHD1, HOOK2, C5orf52, NLRP5, SFSWAP, MAT2B, GCLC, XXYLT1, NCBP3, CHRNB2,
NANS, N4BP2L2, MCOLN2, RRH, LZTR1, SPATA2L, RPS15, GNMT, DOK3, DIABLO, DYNLT4, TMA16, UBE2T, ATAD1, ZC3HC1, NMD3, CTNNAL1, IPO13, TMCC3, MSRB1, PKM, SIRT3, ITGB7, RABEPK, PPP1R9B,
YJU2, COX7A2, NUSAP1, EEF1G, EIF3I, CAPG, AGBL4, METRNL, RSBN1, HYAL1, RPL37, UBL7, FANK1, DNAAF5, CETN2, NCK2, VPS37C, PSMA1, CTSA, MAST3, EBP, SLC36A2, TMEM174, CRP, FLCN,
TIMM17B, PSMD4, PLPPR5, DYRK1A, PRPF19, EIF2S1, METAP1D, HAUS7, NONO, SENP6, WDR5, GET3, C6orf62, TBCK, DCTN5, KDM4B, SERBP1, ARSK, MATN2, SLC25A35, YIPF5, GSTM5, RER1, NFKBIZ, HEATR6,
PCDH10, RMND1, ROM1, PGM2, F2, AP5M1, LINGO1, ISG20, G3BP1, ZSCAN20, AGPAT5, ATP11B, ZMYND11, GATD1, MRPS31, RABIF, NATD1, RRP7A, CREB3, PHTF2, CHCHD5, CPT1C, CERT1, CMAS, TOMM6,
HINFP, FHIP2B, TRAFD1, PRDM9, CRIPTO, ZNF623, ZDHHC6, RBM11, DHX30, MAGEH1, MRPL30, RPL5, SENP3, AKIRIN1, CDC42SE1, RBM45, B3GNT8, AMBN, LUC7L, MCM5, R3HDM2, GNL3, MYG1, DCAKD, TIMMDC1,
CORT, ERCC3, CYP1A2, TEX13A, RCE1, DPH6, SRRT, RBM8A, CD5, MSX2, RGMB, SH3RF2, ARAF, GRPR, RNF141, ADH7, ERP44, IDNK, CA4, LTF, MOCS3, SH3BP2, XRCC4, GRIN2B, SGK2,
CHSY1, HABP2, RFX7, ARID4A, ENG, CIMAP2, TIA1, FBXO32, SNU13, SDHC, USE1, NOL3, INCA1, EPHA1, GTF2E2, TAOK1, P4HB, KLF15, CACNG3, E2F1, SSH3, B9D2, DMBT1, PHKA2, COG2,
GCA, ANKRD34C, ABHD13, EPHA5, RSPH4A, ARHGEF18, BZW1, CXXC1, HSD3B1, ZSWIM1, ZNF410, AAMP, ELL, RABL2A, GBP7, MTMR10, EYA2, RITA1, RARRES1, CXCL17, KDM3A, KIF2C, RAB30, ITGAV, FBXO45,
EVA1C, SLC17A9, ATG13, FGF3, FOXB1, NME7, ZFAND6, KATNAL1, FEM1A, PGLYRP1, RP1L1, ADAT1, TSPAN10, PLEKHF1, OSBPL6, SLC38A7, ELP5, HIP1, CNTROB, ZNF282, SMTNL1, NUP42, SLC16A9, EDARADD, BCO1,
HGSNAT, IGF2BP1, MATN1, PDC, GPR3, TRMT10C, GGT7, UHRF1, BCL2L2, FBP1, PRPF38A, MSANTD1, ARHGAP24, TRIM63, CBR3, FHL2, CHN1, NEMP1, ANKRD49, ASPDH, BSPRY, TSC22D1, AFG2A, TAF6L, ACTG1,
PLEKHG5, STK4, CLPS, SLC19A3, ECHDC1, GNB1, LNX2, SEBOX, MRPS23, DENND1A, PCED1B, NAV2, ZFP82, CD86, EPS8L2, RNFT1, MYF6, MPG, MTERF1, MAD2L2, CD7, DCXR, RPL21, PRR12, CCDC181,
IFIT1B, SDS, C1orf56, PROKR1, WDR91, ARCN1, SQOR, UVRAG, TSPAN7, GOLGA7, COX10, TRAF1, GRAP2, ARL16, CARD11, SARS2, BORCS7, MAS1, CD38, PPIF, RBBP6, FGF9, PAH, PHAF1, PRKRIP1,
FOXH1, PSMB8, NOX4, SPINK1, ANPEP, SCN5A, CDCA5, STRC, FBXL8, PTH2R, FLAD1, NMI, RABL3, API5, TGFBRAP1

Gene list: periventricular stratum of r8Ve
